Organism: Homo sapiens
Source: DISEASES (Jensen lab), knowledge channel; confidence from 1 to 5

Genes annotated directly (2):
- POLR3B (RNA polymerase III subunit B): confidence 5, MedlinePlus
- POLR3A (RNA polymerase III subunit A): confidence 5, MedlinePlus

Term: hypomyelinating leukodystrophy 7
A hypomyelinating leukodystrophy characterized by autosomal recessive inheritance of hildhood onset of progressive motor decline manifest as spasticity, ataxia, tremor, and cerebellar signs, as well as mild cognitive regression that has material basis in homozygous or compound heterozygous mutation in the POLR3A gene on chromosome 10q22.
Identifier: DOID:0060794
Synonyms: 4H leukodystrophy 1; 4H syndrome; ADDH; ataxia, delayed dentition, and hypomyelination; ataxia-delayed dentition-hypomyelination syndrome; odontoleukodystrophy; dentoleukoencephalopathy
Parent terms: is a autosomal recessive disease; is a hypomyelinating leukodystrophy; is a anodontia; is a hypogonadism; is a Ataxia
